Organism: Mus musculus
Source: MSigDB 2026.2.Mm, GO molecular function

Members (6):
Dctn1, Rilp, Gltp, Osbpl1a, Rab7, Slc38a9

Set: GOMF_LIPID_SENSOR_ACTIVITY
lipid sensor activity
Exact source: GO:0106254
